# HIF1A (hypoxia inducible factor 1 subunit alpha)

Organism: Homo sapiens
Source: ChEA3 tissue library, osteoblast
Content: genes co-expressed with the factor in samples of this tissue

Co-expressed genes (300):
PAWR, SUPT20H, CCDC6, RSPRY1, SEC23IP, CCDC186, OSBPL9, ZNF281, CTNND1, SEC31A, TASOR2, USO1, SEC23A, SS18, DLC1, KCTD1, KDM5B, NACC2, ROR1, RCN1, ITGAV, PDXDC1, URI1, TANC1, RPS6KC1,
PPP1R12A, SRPK2, SYNC, KCTD20, LARP1B, CD2AP, ATP7B, IFFO2, USP38, SEC24A, SCFD1, FNDC3B, UBP1, COG3, RYK, MTCL1, RANBP2, LPP, ZNF18, PARG, TPM1, MIA2, ARMCX5, ICE1, ZMYM4,
AFF4, ZFP69B, KLF12, RNF41, ASCC3, UBE3A, PRR14L, CHD9, ALDH1B1, POSTN, DGKH, MAP2K4, PCSK7, GNG12, CSNK1G3, NREP, ITCH, PPP3CC, ZNF561, THOC2, RAB3GAP2, SETD2, DIS3, PRKAB2, SSR1,
KIF5B, POLR3B, COG5, SKIC3, OXSR1, CLINT1, USP45, AMMECR1, NUFIP2, MBNL1, ZNF644, ATP11C, CILK1, PAQR3, PDLIM5, ATAD2B, TENT4B, AP4E1, MYO1E, GOLGA5, NMD3, ANKRD17, EFR3A, MTDH, VWA8,
TMEM181, GLIPR1, TRAPPC10, PSME4, ATXN1, CDC42EP3, SCYL2, FBXO30, PHF20L1, EDIL3, FHIP2A, PHLDB2, GPR135, LMO7, PUM1, PIK3C2A, TMEM263, SMC5, ZNF518B, NFXL1, SACS, DDI2, SENP6, CUL5, ZNF275,
MFN1, ZNF597, UBE3C, FN1, PGM3, MIER3, PHTF2, BTAF1, ZNF260, NCOR1, RAB2A, RNF216, BTBD7, ZNF800, ARFGEF1, EOGT, PALLD, CLIC4, ACTN1, HELZ, FYTTD1, ECPAS, LMBR1, LAMB1, ARHGAP42,
CDK8, AKAP9, WDR44, BPTF, PTPRJ, KLHL18, USP42, PPP1R15B, ZNF419, SNTB2, RBAK, SLC39A6, AL022067.1, YTHDF3, NSD1, ZNF827, ATP2C1, KPNA4, CANX, ENC1, CDV3, USP9X, TAF2, MAP4K5, MAML2,
ZNF354A, CNN3, TNKS2, ENTPD4, TDG, USP47, NCKAP5L, AAK1, WDFY1, MICAL2, SERPINH1, OTUB2, PXDN, ARFGAP3, MAGI1, ZBTB33, ARK2N, DAAM1, AP1G1, ZHX1, FBXW8, CCNT2, ADAMTS12, SNX30, XXYLT1,
TRIP12, FBXW11, HEATR3, CARNMT1, ALG2, PRAG1, TAGLN, MCU, ZNF234, MIB1, ENAH, TTC3, MSANTD4, COPB2, UBFD1, ZNF24, RARB, PRKAA1, PRRC1, EXT1, RASSF9, DHX29, ZNF423, IPPK, MAPK6,
ACTR3, FARP2, CDK12, WDR20, ZNF671, CDC42SE2, ZNF189, COL5A2, CFAP97, SETD5, SMG1P6, SNX25, GAPVD1, PLPP6, ZMPSTE24, KMT5B, DNAJB14, ZNF146, ABHD17B, LEMD3, ANKIB1, CAMKMT, COPB1, MFAP3, SLMAP,
ARMH4, CSNK1G1, C5orf24, NARS1, FERMT2, OPA1, TES, FAM114A2, SSH1, TUSC3, AMMECR1L, EDEM3, SLC25A32, FECH, DNM1L, COL5A1, TLN1, IL13RA1, CBLL1, MINAR1, PDZD8, TMEM117, MBNL2, PIK3CB, RNF217,
DDX6, MORF4L2, ZNF134, ASAP1, DICER1, NEMF, DOP1B, PLEKHA8, ZNF69, PTGFRN, LTN1, ATF2, TARS1, VCL, FAM114A1, BICD1, ARCN1, CPEB2, TMCC1, INTS6L, EXD2, TET2, MED14, ZNF81, RP11-504P24.3
